# RP11-589P10.7

Organism: Homo sapiens
Source: miEAA, NPInter precursor

microRNAs (2):
- hsa-mir-148a
- hsa-mir-148b
